Seedling
Homo sapiens, Enrichr library Jensen TISSUES

Set type: genes or proteins expressed in a tissue or cell type
Resource: http://tissues.jensenlab.org/

Genes (108):
ABI3, ACSL1, ACSL5, ACSL6, ADH1A, ADH1B, ADH4, AGPS, ALDH18A1, AMD1, AOC3, APEX1, ATP11A, ATP12A, ATP4A, AZIN2, BBOX1, BBX, BFSP2, BIN2, CALM1, CALM2, CALM3, CAT, CELF3,
CHRM2, COL18A1, CRY1, CRY2, DECR1, DEGS1, DET1, DNAJC22, ECHDC1, EPX, ETFA, GAPDH, GLO1, GLUL, GOLPH3, GPSM2, GSR, GSTO2, GUSB, HBS1L, HMGA1, HPGDS, IDH1, IDH2, IGSF9,
IRF6, KDELR1, LARS1, LLGL1, LOX, LPO, LRBA, LSM4, MALAT1, MDH1, ME3, MGAM, MRS2, MT-CYB, MT-TH, NAA15, NADK, NFYC, NHERF1, NLRP6, NMUR2, NOA1, NOC2L, OPN1LW, PAOX,
PIF1, PPA1, PRH1, PRH2, PRODH, PTCHD3, PTGDR, PTPRM, PYDC1, PYGB, PYGL, SAMHD1, SCP2, SLC26A2, SLC7A3, SLK, STAC3, SUCLG2, TERF1, TMEM37, TNFRSF10B, TPO, TRIM37, TRIT1, TWIST1,
TXK, TYRP1, UGP2, WDTC1, XK, YME1L1, ZBTB22, ZNF346
